energy reserve metabolic process
Schizosaccharomyces pombe, Gene Ontology annotations

The chemical reactions and pathways by which a cell derives energy from stored compounds such as fats or glycogen.

Identifier: GO:0006112
Synonyms: energy reserve metabolism
Parent terms: is a energy derivation by oxidation of organic compounds
Child terms with annotated genes: glycogen metabolic process (9)
Aspect: biological process
Evidence codes: IC inferred by curator

Genes annotated directly: involved in, IC (6):
nrf1, ppx1, SPOM_SPBC713.07C, SPOM_SPCC1840.07C, vtc2, vtc4

Further genes annotated to more specific terms (9):
- atg12 (autophagy-associated ubiquitin-like modifier Atg12)
- atg1801 (WD repeat-containing protein Atg1801)
- atg1802 (phosphatidylinositol-3,5-bisphosphate binding protein Atg1802)
- atg1803 (WD repeat-containing protein Atg1803)
- atg2 (autophagy-associated protein Atg2)
- atg3 (autophagy-associated protein Atg3)
- fyu1 (UTP-glucose-1-phosphate uridylyltransferase)
- meu17 (glucan-alpha-1,4-glucosidase)
- ugp1 (UTP-glucose-1-phosphate uridylyltransferase)
